Gene set: CLIP1
Species: Homo sapiens
Database: Harmonizome dataset Pathway Commons Protein-Protein Interactions
Description: CAP-GLY domain containing linker protein 1. The protein encoded by this gene links endocytic vesicles to microtubules. This gene is highly expressed in Reed-Sternberg cells of Hodgkin disease. Several transcript variants encoding different isoforms have been found for this gene. [provided by RefSeq, Oct 2011] (NCBI Entrez Gene Database, 6249)
Link: http://www.ncbi.nlm.nih.gov/gene/6249
Set type: interacting protein
Association: protein-protein associations from low-throughput or high-throughput protein-protein interaction data
Measurement: association by data aggregation

Genes (60):
- DCTN1 (dynactin subunit 1)
- MPDZ (multiple PDZ domain crumbs cell polarity complex component)
- ALMS1 (ALMS1 centrosome and basal body associated protein)
- TUBB3 (tubulin beta 3 class III)
- WWC1 (WW and C2 domain containing 1)
- BIN1 (bridging integrator 1)
- OFD1 (OFD1 centriole and centriolar satellite protein)
- CLASP2 (cytoplasmic linker associated protein 2)
- NIPSNAP2 (nipsnap homolog 2)
- RPTOR (regulatory associated protein of MTOR complex 1)
- TUBB1 (tubulin beta 1 class VI)
- IQGAP1 (IQ motif containing GTPase activating protein 1)
- UBC (ubiquitin C)
- CLIP4 (CAP-Gly domain containing linker protein family member 4)
- CTNNB1 (catenin beta 1)
- NDC80 (NDC80 kinetochore complex component)
- PKN3 (protein kinase N3)
- CALM1 (calmodulin 1)
- PAFAH1B1 (platelet activating factor acetylhydrolase 1b regulatory subunit 1)
- RAB35 (RAB35, member RAS oncogene family)
- TP53BP2 (tumor protein p53 binding protein 2)
- DIAPH1 (diaphanous related formin 1)
- CDC42 (cell division cycle 42)
- ANKRD26 (ankyrin repeat domain 26)
- MTOR (mechanistic target of rapamycin kinase)
- TUBA4A (tubulin alpha 4a)
- CCNB2 (cyclin B2)
- SPICE1 (spindle and centriole associated protein 1)
- TUBA8 (tubulin alpha 8)
- TUBA1A (tubulin alpha 1a)
- CSNK2A1 (casein kinase 2 alpha 1)
- CDK1 (cyclin dependent kinase 1)
- MAPRE1 (microtubule associated protein RP/EB family member 1)
- RAC1 (Rac family small GTPase 1)
- NIPSNAP1 (nipsnap homolog 1)
- CCNB1 (cyclin B1)
- CNTROB (centrobin, centriole duplication and spindle assembly protein)
- PSMC2 (proteasome 26S subunit, ATPase 2)
- MAPRE3 (microtubule associated protein RP/EB family member 3)
- CSNK2B (casein kinase 2 beta)
- PATJ (PATJ crumbs cell polarity complex component)
- PRKCI (protein kinase C iota)
- RASSF8 (Ras association domain family member 8)
- AMOT (angiomotin)
- TUBA3C (tubulin alpha 3c)
- AMOTL1 (angiomotin like 1)
- PLK1 (polo like kinase 1)
- MAEA (macrophage erythroblast attacher, E3 ubiquitin ligase)
- ESPL1 (extra spindle pole bodies like 1, separase)
- TUBB (tubulin beta class I)
- PPFIA1 (PPFI scaffold protein A1)
- BUB3 (BUB3 mitotic checkpoint protein)
- PALS1 (protein associated with LIN7 1, MAGUK p55 family member)
- MLST8 (MTOR associated protein MLST8)
- PKN1 (protein kinase N1)
- AMOTL2 (angiomotin like 2)
- NR3C1 (nuclear receptor subfamily 3 group C member 1)
- XPR1 (xenotropic and polytropic retrovirus receptor 1)
- STAG2 (STAG2 cohesin complex component)
- MAPRE2 (microtubule associated protein RP/EB family member 2)
